# positive regulation of PERK-mediated unfolded protein response

Organism: Macaca mulatta
Source: Gene Ontology annotations
Aspect: biological process
Evidence codes: IEA electronic annotation

Any process that activates or increases the frequency, rate or extent of the PERK-mediated unfolded protein response.

Genes annotated directly (3):
- AGR2 (anterior gradient 2, protein disulphide isomerase family member): involved in, IEA
- BOK (BCL2 family apoptosis regulator BOK): involved in, IEA
- TMEM33 (transmembrane protein 33): involved in, IEA

Identifier: GO:1903899
Synonyms: positive regulation of endoplasmic reticulum unfolded protein response; PERK signaling; positive regulation of PERK branch of UPR; positive regulation of PKR-like ER kinase signal transduction; positive regulation of UPR signaling by PERK stress sensor; up regulation of endoplasmic reticulum unfolded protein response; PERK signaling; up regulation of PERK branch of UPR
Parent terms: is a positive regulation of endoplasmic reticulum unfolded protein response; is a regulation of PERK-mediated unfolded protein response
Regulates: positively regulates PERK-mediated unfolded protein response
